Organism: Homo sapiens
Source: DisGeNET, curated associations
Class: Neoplastic Process

Associated genes (11):
- PTCH1 (patched 1): score 0.60; CGI; 0 papers
- SMO (smoothened, frizzled class receptor): score 0.32; CGI; 0 papers
- XPA (XPA, DNA damage recognition and repair factor): score 0.32; CGI; 0 papers
- ERCC2 (ERCC excision repair 2, TFIIH core complex helicase subunit): score 0.31; CGI; 0 papers
- DDB2 (damage specific DNA binding protein 2): score 0.30; CGI; 0 papers
- ERCC3 (ERCC excision repair 3, TFIIH core complex helicase subunit): score 0.30; CGI; 0 papers
- ERCC4 (ERCC excision repair 4, endonuclease catalytic subunit): score 0.30; CGI; 0 papers
- ERCC5 (ERCC excision repair 5, endonuclease): score 0.30; CGI; 0 papers
- RASA1 (RAS p21 protein activator 1): score 0.30; CGI; 0 papers
- STAT5B (signal transducer and activator of transcription 5B): score 0.30; CGI; 0 papers
- XPC (XPC complex subunit, DNA damage recognition and repair factor): score 0.30; CGI; 0 papers

Disease: Basal cell carcinoma
UMLS: C0007117
